# MTMR2

Organism: Homo sapiens
Source: miEAA, NPInter precursor

microRNAs (4):
- hsa-mir-24-1
- hsa-mir-29c
- hsa-mir-148a
- hsa-mir-98
